# glucosylceramide catabolic process

Organism: Macaca mulatta
Source: Gene Ontology annotations
Aspect: biological process
Evidence codes: IBA biological aspect of ancestor; IEA electronic annotation

The chemical reactions and pathways resulting in the breakdown of glucosylceramides, any compound formed by the replacement of the glycosidic hydroxyl group of a cyclic form of glucose by a ceramide group.

Genes annotated directly (2):
- GBA1 (glucosylceramidase beta 1): involved in, IEA; IBA
- GBA2 (glucosylceramidase beta 2): involved in, IEA

Identifier: GO:0006680
Synonyms: glucosylceramide breakdown; glucosylceramide catabolism; glucosylceramide degradation
Parent terms: is a glucosylceramide metabolic process; is a glycosylceramide catabolic process
